# PEX2 (peroxisomal biogenesis factor 2) (part 1 of 3)

Organism: Homo sapiens
Source: TFLink, small- and large-scale evidence

Targets (8547):
A3GALT2, AAAS, AACS, AAGAB, AAMDC, AAMP, AANAT, AARD, AARS1, AARSD1, AASDH, AATF, ABCA2, ABCA5, ABCA7, ABCB10, ABCB6, ABCB8, ABCB9, ABCC1, ABCC10, ABCC11, ABCC3, ABCD3, ABCD4,
ABCE1, ABCF1, ABCF2, ABCF3, ABCG2, ABHD1, ABHD10, ABHD11, ABHD12, ABHD13, ABHD14A-ACY1, ABHD14B, ABHD16A, ABHD17A, ABHD18, ABHD2, ABHD4, ABHD5, ABI2, ABI3, ABITRAM, ABL1, ABL2, ABLIM3, ABR,
ABRA, ABRACL, ABRAXAS2, ABTB1, ACACA, ACACB, ACAD10, ACAD11, ACAD8, ACAD9, ACADM, ACADS, ACADVL, ACAP1, ACAP2, ACAP3, ACAT1, ACAT2, ACBD3, ACBD5, ACBD6, ACCS, ACD, ACIN1, ACKR2,
ACLY, ACO1, ACO2, ACOT11, ACOT12, ACOT13, ACOT2, ACOX1, ACOX3, ACP4, ACRBP, ACRV1, ACSF2, ACSF3, ACSL3, ACSS1, ACTA1, ACTB, ACTG1, ACTL6A, ACTL6B, ACTMAP, ACTN1, ACTN2, ACTN3,
ACTN4, ACTR10, ACTR1A, ACTR2, ACTR3, ACTR3C, ACTR8, ACVR2B, ACVRL1, ACY1, ACYP1, ACYP2, ADA, ADAM10, ADAM11, ADAM15, ADAM2, ADAM32, ADAM8, ADAM9, ADAMTS1, ADAMTS15, ADAMTSL4, ADAP1, ADAP2,
ADAR, ADARB1, ADAT1, ADAT2, ADAT3, ADCK1, ADCK5, ADCY3, ADCY4, ADCY7, ADCY9, ADCYAP1R1, ADD1, ADGB, ADGRA2, ADGRE3, ADGRE5, ADGRF2P, ADGRG1, ADGRG6, ADGRL1, ADGRL2, ADGRL3, ADHFE1, ADIG,
ADIPOR1, ADISSP, ADK, ADM5, ADNP, ADNP2, ADORA1, ADORA2A, ADPGK, ADPRHL1, ADRM1, ADSL, ADSS1, ADSS2, AEBP1, AEBP2, AEN, AFDN, AFF1, AFF3, AFF4, AFG1L, AFG2A, AFG2B, AFG3L2,
AFMID, AGA, AGAP1, AGAP2, AGAP3, AGBL2, AGBL5, AGER, AGFG1, AGL, AGO1, AGO2, AGO3, AGPAT1, AGPAT2, AGPAT3, AGPAT5, AGPS, AGRP, AGTPBP1, AGTRAP, AHCTF1, AHCY, AHCYL1, AHCYL2,
AHI1, AHNAK, AHRR, AHSA1, AHSA2P, AIDA, AIG1, AIMP1, AIMP2, AIP, AIRIM, AJM1, AJUBA, AK1, AK2, AK3, AK5, AK7, AKAP1, AKAP13, AKAP19, AKAP5, AKAP7, AKAP8, AKAP8L,
AKAP9, AKIRIN2, AKNA, AKNAD1, AKR1A1, AKR1B1, AKR1C1, AKR1D1, AKT1, AKT1S1, AKT2, AKT3, AKTIP, ALAS1, ALCAM, ALDH16A1, ALDH1A1, ALDH1A2, ALDH2, ALDH3A1, ALDH3A2, ALDH3B1, ALDH3B2, ALDH8A1, ALDH9A1,
ALDOA, ALDOC, ALG1, ALG12, ALG13, ALG3, ALG5, ALG9, ALKAL2, ALKBH2, ALKBH5, ALKBH6, ALKBH7, ALKBH8, ALMS1, ALOX12B, ALOX15, ALS2, ALS2CL, ALYREF, AMACR, AMBRA1, AMD1, AMDHD2, AMFR,
AMH, AMIGO2, AMIGO3, AMMECR1, AMOT, AMOTL1, AMOTL2, AMPD2, AMPD3, AMT, AMZ2, ANAPC11, ANAPC15, ANAPC2, ANAPC4, ANAPC5, ANAPC7, ANGEL1, ANGPT1, ANGPTL6, ANGPTL8, ANKAR, ANKDD1A, ANKDD1B, ANKEF1,
ANKFY1, ANKHD1, ANKHD1-EIF4EBP3, ANKIB1, ANKLE1, ANKLE2, ANKMY1, ANKMY2, ANKRA2, ANKRD10, ANKRD11, ANKRD12, ANKRD13C, ANKRD13C-DT, ANKRD13D, ANKRD17, ANKRD18A, ANKRD18B, ANKRD23, ANKRD26, ANKRD31, ANKRD36, ANKRD37, ANKRD39, ANKRD40,
ANKRD42, ANKRD45, ANKRD46, ANKRD53, ANKRD54, ANKRD6, ANKRD63, ANKRD9, ANKS1B, ANKS3, ANKS6, ANKUB1, ANLN, ANO10, ANO6, ANO7, ANP32A, ANP32B, ANP32E, ANPEP, ANTKMT, ANTXR2, ANXA1, ANXA11, ANXA2,
ANXA2R, ANXA4, ANXA6, ANXA7, ANXA8L1, AOC1, AOPEP, AOX1, AP1G1, AP1G2, AP1M1, AP1S1, AP1S3, AP2A1, AP2A2, AP2B1, AP2M1, AP2S1, AP3B2, AP3D1, AP3M2, AP3S1, AP3S2, AP4B1, AP4M1,
AP4S1, AP5Z1, APAF1, APBA1, APBA2, APC, APC2, APEH, APEX1, APH1A, APH1B, API5, APLP1, APLP2, APMAP, APOA2, APOE, APOL1, APOL2, APOLD1, APOM, APP, APPL2, APRT, APTX,
AQP11, AQP4, AQP9, AQR, ARAF, ARAP1, ARB2A, AREG, ARF1, ARF3, ARF4, ARF6, ARFGAP1, ARFGAP2, ARFGEF1, ARFGEF3, ARFIP1, ARFIP2, ARFRP1, ARG2, ARGLU1, ARHGAP11A, ARHGAP11B, ARHGAP15, ARHGAP17,
ARHGAP25, ARHGAP26, ARHGAP31, ARHGAP33, ARHGAP39, ARHGAP4, ARHGAP40, ARHGAP45, ARHGDIA, ARHGDIB, ARHGDIG, ARHGEF1, ARHGEF10, ARHGEF11, ARHGEF12, ARHGEF17, ARHGEF19, ARHGEF2, ARHGEF39, ARHGEF40, ARHGEF7, ARID1A, ARID1B, ARID2, ARID3A,
ARID4A, ARID4B, ARID5B, ARIH1, ARIH2, ARL1, ARL14EP, ARL15, ARL16, ARL2BP, ARL4A, ARL5A, ARL6, ARL6IP1, ARL6IP4, ARL6IP6, ARL8A, ARL8B, ARMC10, ARMC2, ARMC5, ARMC6, ARMC8, ARMH1, ARNT,
ARPC1A, ARPC1B, ARPC2, ARPC3, ARPC4-TTLL3, ARPC5, ARPC5L, ARPP21, ARRB1, ARRB2, ARRDC1, ARRDC2, ARRDC3, ARRDC4, ARSA, ARTN, ARV1, ARVCF, ASAH1, ASAP1, ASB1, ASB16, ASB3, ASB7, ASCC2,
ASDURF, ASF1B, ASH1L, ASH2L, ASIC3, ASIP, ASL, ASMTL, ASNS, ASNSD1, ASPDH, ASPH, ASPSCR1, ASS1, ASTE1, ASTL, ASXL1, ASZ1, ATAD2, ATAD3A, ATAD3B, ATAD5, ATAT1, ATF1, ATF2,
ATF3, ATF4, ATF5, ATF6, ATF6B, ATF7-NPFF, ATF7IP2, ATG101, ATG12, ATG16L1, ATG16L2, ATG3, ATG4B, ATG4C, ATG4D, ATG5, ATG7, ATG9B, ATIC, ATL1, ATL2, ATM, ATMIN, ATN1, ATOSB,
ATOX1, ATP11A, ATP11B, ATP13A1, ATP13A2, ATP13A3, ATP1A1, ATP1B3, ATP23, ATP2A1, ATP2A2, ATP2A3, ATP2B1, ATP2B3, ATP2B4, ATP2C1, ATP2C2, ATP5F1A, ATP5F1B, ATP5F1E, ATP5IF1, ATP5MC1, ATP5MC2, ATP5MC3, ATP5MF,
ATP5MF-PTCD1, ATP5MG, ATP5MJ, ATP5MK, ATP5PB, ATP5PD, ATP5PF, ATP6V0A1, ATP6V0A2, ATP6V0B, ATP6V0C, ATP6V0D2, ATP6V0E1, ATP6V1B1, ATP6V1C2, ATP6V1D, ATP6V1G2, ATP6V1G2-DDX39B, ATP6V1H, ATP7A, ATP8B2, ATP8B3, ATP8B4, ATP9B, ATPAF1,
ATRAID, ATRIP, ATRN, ATXN1, ATXN2, ATXN2L, ATXN3, ATXN7, ATXN7L1, ATXN7L2, ATXN7L3, AUP1, AURKA, AURKAIP1, AVIL, AVPR2, AXDND1, AXIN1, AZI2, AZIN1, AZU1, B2M, B3GALNT1, B3GALNT2, B3GALT4,
B3GAT3, B3GNT5, B3GNT8, B3GNT9, B4GALT2, B4GALT3, B4GALT4, B4GALT7, B4GAT1, B9D1, B9D2, BABAM2, BACE1, BACH1, BAD, BAG2, BAG3, BAG4, BAG6, BAHCC1, BAHD1, BAIAP2, BAIAP3, BAK1, BANF1,
BANP, BAP1, BAP18, BARHL1, BARX1, BATF3, BAX, BAZ1A, BAZ1B, BAZ2A, BAZ2B, BBC3, BBIP1, BBLN, BBOF1, BBS1, BBS10, BBS2, BBS4, BBX, BCAM, BCAP29, BCAR1, BCAR3, BCAS2,
BCAT1, BCAT2, BCKDHA, BCKDK, BCL10, BCL11A, BCL2, BCL2L1, BCL2L11, BCL2L12, BCL2L13, BCL2L15, BCL2L2, BCL3, BCL7C, BCLAF1, BCOR, BCR, BCS1L, BEAN1, BECN1, BEGAIN, BEND5, BFAR, BGLAP,
BHLHA15, BHLHE40, BICDL1, BICRAL, BIN1, BIN3, BIRC2, BIRC5, BIRC6, BKGD, BLCAP, BLM, BLOC1S6, BLTP2, BLVRA, BLVRB, BLZF1, BMAL2, BMF, BMI1, BMP2K, BMP4, BMP8A, BMP8B, BMPR2,
BNC2, BNIP1, BNIP2, BNIP3L, BNIPL, BOD1, BOD1L1, BOLA1, BOLA3, BOP1, BORCS8, BPHL, BPI, BPIFB3, BPTF, BRAF, BRAP, BRCA1, BRD10, BRD2, BRD3, BRD3OS, BRD4, BRD8, BRD9,
BRF1, BRF2, BRI3, BRICD5, BRIP1, BRIX1, BRK1, BRMS1, BROX, BRPF3, BRSK1, BRSK2, BRWD1, BSCL2, BSG, BST1, BTAF1, BTBD1, BTBD18, BTBD19, BTBD2, BTBD6, BTBD9, BTF3, BTF3L4,
BTG1, BTG3, BTK, BTRC, BUB1, BUD13, BUD23, BUD31, BYSL, BZW1, BZW2, C11orf21, C11orf42, C11orf91, C11orf96, C11orf98, C12orf43, C12orf57, C13orf46, C14orf132, C14orf93, C15orf40, C15orf61, C16orf46, C16orf54,
C16orf95, C17orf100, C17orf113, C17orf58, C17orf75, C18orf21, C18orf32, C18orf54, C19orf12, C19orf18, C19orf25, C19orf33, C19orf38, C19orf44, C19orf47, C19orf48P, C19orf53, C19orf81, C1D, C1orf105, C1orf122, C1orf159, C1orf167, C1orf174, C1orf21,
C1orf216, C1orf35, C1orf50, C1orf52, C1orf56, C1orf74, C1QBP, C1QTNF1, C1QTNF3-AMACR, C1QTNF6, C1R, C1RL, C2, C20orf144, C20orf204, C20orf96, C21orf58, C22orf23, C22orf39, C22orf46P, C2CD2, C2CD2L, C2CD3, C2CD4C, C2CD5,
C2orf15, C2orf42, C2orf81, C2orf92, C3, C3orf38, C3orf49, C3orf62, C3orf86P, C4orf36, C5AR1, C5orf15, C5orf22, C5orf24, C5orf47, C5orf52, C6orf120, C6orf136, C6orf141, C6orf47, C6orf62, C6orf89, C7orf25, C7orf57, C8orf44,
C8orf58, C8orf76, C8orf82, C8orf88, C9orf40, C9orf43, C9orf78, CA11, CA14, CA2, CA3, CA5B, CA8, CA9, CAAP1, CAB39, CAB39L, CABIN1, CABLES2, CABP4, CABYR, CACNA1A, CACNA1H, CACNA2D2, CACNA2D4,
CACTIN, CACUL1, CACYBP, CAD, CADM4, CALCOCO1, CALHM2, CALHM6, CALM1, CALM2, CALM3, CALML4, CALR, CALR3, CAMK1, CAMK2A, CAMK2D, CAMK2G, CAMKK1, CAMKK2, CAMKMT, CAMLG, CAMSAP1, CAMSAP3, CAMTA2,
CANT1, CANX, CAP1, CAPG, CAPN1, CAPN10, CAPN12, CAPN15, CAPN2, CAPN3, CAPN7, CAPNS1, CAPRIN1, CAPS, CAPS2, CAPZA1, CAPZA2, CAPZB, CARD11, CARD8, CARD9, CARHSP1, CARM1, CARMIL2, CARMIL3,
CARS1, CARS2, CASC3, CASP2, CASP3, CASP5, CASP6, CASP8, CASP9, CASS4, CAST, CASTOR1, CASTOR3P, CAT, CATSPERD, CATSPERE, CATSPERG, CAV1, CAV2, CBFA2T2, CBFA2T3, CBFB, CBL, CBLL1, CBX1,
CBX2, CBX3, CBX5, CBX7, CBX8, CBY1, CC2D1A, CC2D1B, CC2D2A, CCAR1, CCAR2, CCDC102A, CCDC102B, CCDC106, CCDC107, CCDC12, CCDC121, CCDC124, CCDC125, CCDC13, CCDC137, CCDC138, CCDC14, CCDC142, CCDC144NL,
CCDC146, CCDC150, CCDC154, CCDC157, CCDC159, CCDC163, CCDC169, CCDC17, CCDC170, CCDC171, CCDC174, CCDC18, CCDC181, CCDC183, CCDC184, CCDC191, CCDC194, CCDC24, CCDC25, CCDC28A, CCDC28A-AS1, CCDC28B, CCDC30, CCDC34, CCDC39,
CCDC40, CCDC43, CCDC57, CCDC59, CCDC62, CCDC66, CCDC77, CCDC78, CCDC82, CCDC88A, CCDC88B, CCDC88C, CCDC90B, CCDC97, CCER2, CCKBR, CCL18, CCL19, CCL2, CCL3L1, CCL5, CCM2, CCN1, CCN4, CCNA1,
CCNA2, CCNB1, CCNB2, CCNC, CCND3, CCNDBP1, CCNE1, CCNE2, CCNF, CCNG1, CCNG2, CCNH, CCNI, CCNK, CCNL1, CCNL2, CCNP, CCNT1, CCNT2, CCNYL1, CCP110, CCPG1, CCR6, CCR9, CCS,
CCSAP, CCT2, CCT3, CCT4, CCT5, CCT6A, CCT6B, CCT7, CCT8, CD109, CD151, CD160, CD164, CD226, CD24, CD247, CD274, CD276, CD2BP2, CD320, CD33, CD37, CD4, CD46, CD47,
CD55, CD58, CD59, CD63, CD68, CD69, CD79A, CD81, CD99, CDADC1, CDAN1, CDC14A, CDC20, CDC23, CDC25A, CDC25B, CDC25C, CDC26, CDC27, CDC34, CDC37, CDC37L1, CDC40, CDC42BPB, CDC42EP3,
CDC42EP4, CDC42SE1, CDC42SE2, CDC45, CDC50A, CDC6, CDC7, CDC73, CDCA2, CDCA3, CDCA4, CDCA5, CDCA7L, CDCA8, CDCP1, CDCP2, CDH24, CDHR5, CDIN1, CDK1, CDK10, CDK11A, CDK11B, CDK12, CDK13,
CDK14, CDK16, CDK18, CDK19, CDK3, CDK4, CDK5, CDK5R1, CDK5RAP1, CDK5RAP3, CDK6, CDK7, CDK9, CDKL1, CDKL2, CDKL3, CDKN2AIP, CDKN2C, CDNF, CDO1, CDPF1, CDR2, CDS1, CDT1, CDV3,
CEACAM1, CEACAM19, CEACAM21, CEACAM3, CEBPA, CEBPG, CEBPZ, CEBPZOS, CECR2, CEL, CELF1, CELF3, CELF6, CELSR1, CELSR3, CEMP1, CENATAC, CEND1, CENPA, CENPBD1P, CENPC, CENPE, CENPF, CENPH, CENPK,
CENPL, CENPN, CENPO, CENPP, CENPS, CENPS-CORT, CENPT, CENPU, CENPV, CEP126, CEP128, CEP131, CEP152, CEP162, CEP164, CEP170, CEP170B, CEP192, CEP250, CEP290, CEP295, CEP350, CEP43, CEP44, CEP57,
CEP57L1, CEP68, CEP70, CEP72, CEP76, CEP85, CEP85L, CEP89, CEP95, CEPT1, CERS1, CERS2, CERS5, CES1, CES2, CETN2, CETN3, CFAP100, CFAP119, CFAP141, CFAP144, CFAP157, CFAP20, CFAP206, CFAP210,
CFAP221, CFAP251, CFAP263, CFAP276, CFAP298, CFAP298-TCP10L, CFAP36, CFAP410, CFAP418, CFAP44, CFAP45, CFAP53, CFAP54, CFAP57, CFAP61, CFAP69, CFAP70, CFAP74, CFAP95, CFAP96, CFAP99, CFB, CFD, CFDP1, CFL1,
CFLAR, CGA, CGGBP1, CGN, CGRRF1, CHAC1, CHAC2, CHADL, CHAF1B, CHCHD3, CHCHD4, CHCHD5, CHCT1, CHD1, CHD1L, CHD2, CHD3, CHD4, CHD7, CHD8, CHD9, CHEK1, CHERP, CHFR, CHI3L1,
CHIC2, CHID1, CHKA, CHKB, CHKB-CPT1B, CHLSN, CHML, CHMP1A, CHMP1B, CHMP2A, CHMP3, CHMP4A, CHMP4B, CHMP5, CHMP6, CHMP7, CHORDC1, CHPF, CHPF2, CHRAC1, CHRNA10, CHRNA3, CHRNA9, CHRNB2, CHRNE,
CHRNG, CHST10, CHST11, CHST14, CHST6, CHSY1, CHTF18, CHTF8, CHTOP, CHUK, CHURC1-FNTB, CIAO2B, CIAO3, CIART, CIBAR1, CIC, CIDEB, CIITA, CILK1, CILP2, CIMAP1A, CIMAP1B, CIMAP1C, CIMAP3, CIMIP2A,
CIMIP2B, CINP, CIP2A, CIPC, CIRBP, CIRSR, CISD2, CISD3, CIT, CITED2, CITED4, CIZ1, CKAP5, CKB, CKLF, CKLF-CMTM1, CKS1B, CKS2, CLASP1, CLASRP, CLBA1, CLCN1, CLCN2, CLCN6, CLCN7,
CLDN15, CLDN3, CLDN5, CLDN7, CLDND2, CLEC16A, CLEC2D, CLEC3B, CLGN, CLHC1, CLIC1, CLIC3, CLINT1, CLIP2, CLIP3, CLK1, CLK2, CLK3, CLN3, CLN5, CLN8, CLP1, CLPB, CLPTM1, CLPTM1L,
CLPX, CLSTN1, CLSTN3, CLTA, CLTC, CLTCL1, CLU, CLUH, CLUL1, CLVS2, CMAS, CMC1, CMC4, CMIP, CMPK2, CMTM1, CMTM2, CMTM4, CMTM6, CMTR1, CMTR2, CMYA5, CNBD2, CNGA4, CNGB1,
CNIH2, CNIH3, CNIH4, CNKSR1, CNMD, CNN2, CNN3, CNNM2, CNNM3, CNOT1, CNOT11, CNOT12, CNOT2, CNOT3, CNOT4, CNOT6L, CNOT7, CNOT8, CNOT9, CNP, CNPPD1, CNPY2, CNPY4, CNRIP1, CNST,
CNTD1, CNTFR, CNTLN, CNTN2, CNTN5, CNTRL, CNTROB, COA1, COA3, COA4, COA5, COA6, COA7, COA8, COASY, COCH, COG1, COG2, COG3, COG4, COG8, COL11A2, COL18A1, COL20A1, COL22A1,
COL4A3, COL4A4, COL7A1, COL9A1, COL9A2, COL9A3, COLEC11, COLGALT1, COMMD1, COMMD10, COMMD2, COMMD3, COMMD3-BMI1, COMMD5, COMMD9, COMT, COP1, COPA, COPB1, COPB2, COPE, COPG1, COPRS, COPS2, COPS4,
COPS5, COPS6, COPS7A, COPS7B, COPS8, COPS9, COPZ1, COQ10A, COQ10B, COQ3, COQ4, COQ5, COQ6, COQ8A, COQ8B, CORIN, CORO1A, CORO1B, CORO1C, CORO6, CORO7, COTL1, COX11, COX15, COX16,
COX18, COX20, COX5B, COX6A1, COX6B1, COX6C, COX7A1, COX7A2, COX7A2L, COX7C, COX8A, COXFA4, COXFA4L2, CPAP, CPD, CPEB2, CPEB4, CPLX2, CPM, CPNE1, CPNE2, CPNE3, CPNE7, CPNE8, CPNE9,
CPOX, CPQ, CPSF1, CPSF3, CPSF4, CPSF7, CPT1A, CPT1B, CPT1C, CPT2, CRABP1, CRABP2, CRACDL, CRACR2A, CRACR2B, CRADD, CRAMP1, CRAT, CRBN, CREB1, CREB3L2, CREB3L4, CREBBP, CREBL2, CREBZF,
CREG2, CRELD1, CRIM1, CRIP2, CRIP3, CRIPAK, CRIPT, CRIPTO, CRKL, CRLF1, CRLF3, CRLS1, CRNKL1, CRTAP, CRTC2, CRTC3, CRY2, CRYBA1, CRYBG2, CRYM, CRYZL1, CS, CSDE1, CSE1L, CSF1R,
CSF2RA, CSF3, CSF3R, CSGALNACT1, CSGALNACT2, CSK, CSKMT, CSMD1, CSNK1A1, CSNK1D, CSNK1E, CSNK1G1, CSNK1G2, CSNK2A1, CSNK2B, CSPG5, CSPP1, CSRNP2, CSRP1, CST6, CST7, CSTF1, CSTPP1, CTBP1, CTBP2,
CTCFL, CTDNEP1, CTDP1, CTDSP1, CTDSP2, CTDSPL2, CTF1, CTHRC1, CTNNA1, CTNNAL1, CTNNB1, CTNNBIP1, CTNND1, CTPS1, CTR9, CTRB2, CTRL, CTSA, CTSB, CTSC, CTSD, CTSH, CTSK, CTSS, CTSW,
CTSZ, CTTN, CTTNBP2NL, CTU1, CTU2, CTXN1, CUEDC1, CUL3, CUL4A, CUL5, CUL7, CUL9, CUTA, CUTC, CUX1, CWC15, CWC25, CWC27, CWF19L1, CXCR4, CXCR6, CXorf38, CXorf58, CXXC1, CXXC4,
CXXC5, CYB561, CYB561A3, CYB561D1, CYB561D2, CYB5D1, CYB5D2, CYB5R2, CYB5R3, CYB5R4, CYB5R5, CYBA, CYBC1, CYBRD1, CYC1, CYCS, CYFIP1, CYFIP2, CYLD, CYP17A1, CYP1B1, CYP20A1, CYP24A1, CYP26A1, CYP27B1,
CYP2D6, CYP2D7, CYP2R1, CYP2U1, CYP39A1, CYP46A1, CYP4V2, CYP51A1, CYREN, CYRIB, CYSTM1, CYTH1, CYTH2, CYTH4, CZIB, D2HGDH, DAD1, DAGLB, DALRD3, DAP3, DAPK1, DAPK2, DAPK3, DARS1, DARS2,
DAZAP1, DAZAP2, DAZL, DBF4, DBF4B, DBN1, DBNL, DBP, DBT, DCAF10, DCAF11, DCAF12, DCAF13, DCAF15, DCAF17, DCAF4, DCAF4L1, DCAF8, DCAF8L1, DCAKD, DCBLD2, DCDC2B, DCK, DCLRE1B, DCLRE1C,
DCP1A, DCP1B, DCPH1, DCTN1, DCTN2, DCTN3, DCTN4, DCTN5, DCTN6, DCUN1D3, DCUN1D4, DCUN1D5, DDA1, DDAH2, DDB1, DDB2, DDHD1, DDHD2, DDIT3, DDIT4, DDOST, DDRGK1, DDX17, DDX18, DDX19A,
DDX19B, DDX20, DDX21, DDX23, DDX24, DDX25, DDX27, DDX31, DDX39A, DDX39B, DDX3X, DDX3Y, DDX41, DDX42, DDX43, DDX46, DDX49, DDX5, DDX50, DDX51, DDX54, DDX55, DDX56, DDX59, DDX6,
DDX60L, DEAF1, DECR2, DEDD, DEDD2, DEF6, DEF8, DEFB1, DEFB127, DEGS1, DELE1, DEMA1, DENND10, DENND1A, DENND2B, DENND2C, DENND2D, DENND3, DENND4B, DENND5A, DENND6A, DEPDC5, DEPP1, DERA, DERL1,
DERL3, DERPC, DESI1, DGAT1, DGAT2, DGCR2, DGCR8, DGKA, DGKD, DGKE, DGKG, DGKH, DGKI, DGKQ, DGKZ, DGLUCY, DGUOK, DHCR24, DHCR7, DHDDS, DHDH, DHFR2, DHH, DHODH, DHPS,
DHRS1, DHRS11, DHRS12, DHRS13, DHRS2, DHRS3, DHRS4L2, DHRS7, DHRS9, DHX15, DHX30, DHX34, DHX35, DHX36, DHX37, DHX38, DHX40, DHX58, DHX8, DHX9, DIABLO, DIAPH1, DIAPH3, DICER1, DIDO1,
DIO2, DIP2A, DIPK1B, DIPK2A, DIS3, DIS3L, DIS3L2, DISP1, DKC1, DKK1, DLAT, DLD, DLEC1, DLEU1, DLG1, DLG4, DLGAP1, DLGAP2, DLGAP4, DLK2, DLL1, DLL3, DLST, DLX2, DLX4,
DMAC2, DMAC2L, DMAP1, DMGDH, DMKN, DMPK, DMRT2, DMRTA2, DMTF1, DMTN, DMWD, DMXL1, DMXL2, DNA2, DNAAF1, DNAAF10, DNAAF19, DNAAF2, DNAAF3, DNAAF4, DNAAF5, DNAAF8, DNAH1, DNAH10, DNAH11,
DNAH14, DNAH17, DNAH6, DNAH7, DNAH8, DNAI1, DNAI4, DNAI7, DNAJA1, DNAJA2, DNAJA3, DNAJA4, DNAJB1, DNAJB12, DNAJB13, DNAJB14, DNAJB2, DNAJB4, DNAJB5, DNAJB6, DNAJB9, DNAJC11, DNAJC13, DNAJC14, DNAJC16,
DNAJC17, DNAJC18, DNAJC19, DNAJC2, DNAJC21, DNAJC25, DNAJC25-GNG10, DNAJC27, DNAJC3, DNAJC4, DNAJC5, DNAJC6, DNAJC7, DNAJC8, DNAJC9, DNASE1, DNASE1L1, DNASE1L2, DND1, DNER, DNHD1, DNLZ, DNM1, DNM1L, DNM2,
DNMBP, DNMT1, DNPH1, DNTTIP1, DNTTIP2, DOC2A, DOCK10, DOCK2, DOCK6, DOCK8, DOCK8-AS1, DOCK9, DOHH, DOK1, DOK3, DOK7, DONSON, DOP1A, DOP1B, DOT1L, DPAGT1, DPCD, DPF1, DPF2, DPH1,
DPH2, DPH5, DPH7, DPM2, DPM3, DPP3, DPP4, DPP7, DPP8, DPP9, DPY19L3, DPY19L4, DPY30, DPYD, DPYSL2, DPYSL3, DR1, DRAM1, DRAM2, DRAP1, DRC1, DRC10, DRC2, DRC4, DRC5,
DRC7, DRC8, DRC9, DRD4, DRG1, DRG2, DROSHA, DSC2, DSE, DSN1, DST, DSTYK, DTD1, DTL, DTNB, DTNBP1, DTWD1, DTWD2, DTX2, DTX3, DTYMK, DUS1L, DUS2, DUS3L, DUSP11,
DUSP12, DUSP14, DUSP28, DUSP3, DUSP6, DUSP7, DUT, DUX4, DVL1, DVL2, DXO, DYM, DYNC1H1, DYNC1I2, DYNC1LI1, DYNC1LI2, DYNC2H1, DYNC2I1, DYNC2I2, DYNC2LI1, DYNLL1, DYNLRB1, DYNLRB2, DYNLT2, DYNLT2B,
DYNLT4, DYNLT5, DYRK1A, DYRK1B, DYRK2, DYRK3, DYRK4, DZIP1, DZIP3, E2F2, E2F4, E2F5, E2F6, E2F8, E4F1, EARS2, EBAG9, EBF1, EBNA1BP2, EBPL, ECH1, ECHDC1, ECHDC2, ECI1, ECT2,
ECT2L, EDC4, EDEM1, EDEM3, EDN1, EDRF1, EEA1, EEF1A1, EEF1AKMT1, EEF1AKMT2, EEF1AKMT3, EEF1B2, EEF1D, EEF1G, EEF2, EEF2KMT, EEFSEC, EEIG2, EEPD1, EFCAB10, EFCAB12, EFCAB13, EFCAB5, EFCAB6, EFCAB7,
EFCAB8, EFEMP2, EFHB, EFHC1, EFNA1, EFNA3, EFNA4, EFNB2, EFR3B, EFTUD2, EGFL7, EGFL8, EGLN1, EGLN2, EGR1, EHBP1, EHBP1L1, EHD1, EHD2, EHHADH, EHMT1, EHMT2, EID1, EID2B, EID3,
EIF1, EIF1AD, EIF1B, EIF2A, EIF2AK1, EIF2AK4, EIF2B2, EIF2B3, EIF2B4, EIF2B5, EIF2D, EIF2S1, EIF2S2, EIF2S3, EIF3B, EIF3D, EIF3E, EIF3G, EIF3H, EIF3J, EIF3K, EIF3L, EIF3M, EIF4A1, EIF4A2,
EIF4A3, EIF4B, EIF4E, EIF4E2, EIF4E3, EIF4EBP1, EIF4EBP3, EIF4ENIF1, EIF4G1, EIF4G2, EIF4G3, EIF4H, EIF5, EIF5B, EIF6, EIPR1, ELAC2, ELANE, ELAPOR1, ELAVL1, ELAVL3, ELF1, ELF2, ELF3, ELK1,
ELK3, ELK4, ELL, ELL2, ELL3, ELMO1, ELMO2, ELMO3, ELMOD2, ELMOD3, ELOA, ELOB, ELOC, ELOF1, ELOVL1, ELP1, ELP2, ELP3, ELP5, ELSPBP1, EMB, EMC1, EMC10, EMC3, EMC4,
EMC7, EMC9, EMD, EME1, EME2, EMG1, EMILIN2, EML2, EML3, EML4, EML5, EML6, EMSY, EN1, ENAH, ENC1, ENDOG, ENDOV, ENG, ENGASE, ENKD1, ENKUR, ENO1, ENO3, ENOPH1,
ENOSF1, ENPP3, ENPP7, ENSA, ENTPD4, ENTPD6, ENTR1, ENTREP3, ENY2, EOGT, EP300, EP400, EP400P1, EPB41L2, EPC1, EPC2, EPG5, EPHA1, EPHA10, EPHA2, EPHB6, EPHX1, EPHX2, EPHX3, EPHX4,
EPM2A, EPN1, EPN2, EPN3, EPOR, EPRS1, EPS15, EPS8, EPS8L1, EPS8L2, ERAP1, ERAP2, ERAS, ERBB2, ERBIN, ERC1, ERCC1, ERCC2, ERCC3, ERCC5, ERCC6L, ERCC6L2, ERF, ERFE, ERFL,
ERG28, ERGIC1, ERGIC2, ERH, ERI1, ERI2, ERI3, ERICH1, ERICH6, ERICH6B, ERLIN1, ERLIN2, ERMAP, ERMP1, ERN1, ERN2, ERO1B, ERP27, ERP44, ERRFI1, ERVK3-1, ESAM, ESCO1, ESCO2, ESF1,
ESPL1, ESPN, ESPNL, ESR2, ESRP2, ESRRA, ESYT1, ESYT3, ETF1, ETFA, ETFB, ETFDH, ETFRF1, ETNK1, ETNK2, ETS1, ETS2, ETV2, ETV4, ETV6, EVA1A, EVA1B, EVA1C, EVC, EVI5,
EVI5L, EVL, EVPL, EWSR1, EXD2, EXD3, EXO1, EXO5, EXOC3, EXOC3L4, EXOC7, EXOC8, EXOG, EXOSC1, EXOSC10, EXOSC3, EXOSC5, EXOSC6, EXOSC7, EXOSC8, EXOSC9, EXT2, EXTL2, EYA1, EZH1,
EZH2, EZR, F11R, F2R, F5, FAABTP, FAAH, FAAP100, FAAP20, FAAP24, FABP3, FABP5, FADS1, FADS2, FADS3, FAF1, FAH, FAHD1, FAIM, FAM107B, FAM111A, FAM114A2, FAM117A, FAM117B, FAM120A,
FAM120AOS, FAM120B, FAM120C, FAM131A, FAM131B, FAM131C, FAM133B, FAM13A, FAM13B, FAM151B, FAM161A, FAM161B, FAM162A, FAM167A, FAM171B, FAM174B, FAM174C, FAM177A1, FAM177B, FAM180B, FAM184B, FAM185A, FAM187A, FAM193A, FAM193B,
FAM194C, FAM199X, FAM209A, FAM20A, FAM20C, FAM216A, FAM217A, FAM217B, FAM219B, FAM220A, FAM221B, FAM222B, FAM227A, FAM227B, FAM228B, FAM229A, FAM229B, FAM234A, FAM240C, FAM43A, FAM47E, FAM53A, FAM53B, FAM53C, FAM76B,
FAM78A, FAM81A, FAM89A, FAM90A1, FAM91A1, FAN1, FANCA, FANCC, FANCD2, FANCD2OS, FANCG, FANCI, FANCL, FANK1, FAR1, FAR2, FARP2, FARSA, FASN, FASTK, FASTKD1, FASTKD4, FAT1, FAT4, FAXDC2,
FBF1, FBL, FBLL1, FBN2, FBRS, FBRSL1, FBXL13, FBXL14, FBXL16, FBXL17, FBXL18, FBXL19, FBXL2, FBXL20, FBXL22, FBXL4, FBXL5, FBXL8, FBXL9P, FBXO10, FBXO11, FBXO15, FBXO16, FBXO21, FBXO22,
FBXO25, FBXO30, FBXO31, FBXO32, FBXO34, FBXO38, FBXO39, FBXO4, FBXO41, FBXO42, FBXO43, FBXO44, FBXO45, FBXO5, FBXO6, FBXO7, FBXO8, FBXO9, FBXW11, FBXW2, FBXW4, FBXW5, FBXW7, FBXW9, FCER1G,
FCGR1A, FCGR2A, FCGRT, FCHO2, FCHSD1, FCHSD2, FCMR, FCN1, FCRL1, FCRL4, FCRLB, FCSK, FDFT1, FDPS, FDX2, FECH, FEM1A, FEM1B, FEN1, FERMT1, FERMT3, FES, FEZ1, FEZ2, FFAR4,
FGF1, FGF14, FGF18, FGF20, FGF9, FGFR1, FGFR1OP2, FGGY, FH, FHAD1, FHIP1B, FHIP2B, FHL2, FHOD1, FICD, FIGNL1, FILIP1L, FIP1L1, FIS1, FITM2, FKBP10, FKBP11, FKBP15, FKBP2, FKBP3,
FKBP4, FKBP8, FKSG49, FKTN, FLAD1, FLCN, FLI1, FLII, FLNA, FLNB, FLOT1, FLOT2, FLRT1, FLT3LG, FLVCR1, FLVCR2, FLYWCH1, FMC1, FMN1, FMNL1, FMO2, FMO5, FN3K, FN3KRP, FNBP1,
FNBP4, FNDC3B, FNDC4, FNDC5, FNIP2, FNTA, FNTB, FOS, FOSB, FOSL2, FOXA3, FOXD1, FOXD4, FOXJ1, FOXJ3, FOXK2, FOXM1, FOXN2, FOXN3, FOXO3, FOXO4, FOXO6, FOXP1, FOXP2, FOXP4,
FOXRED1, FOXRED2, FPGS, FPGT, FRA10AC1, FRAS1, FRAT2, FREM1, FREY1, FRG1, FRMD3, FRMD4A, FRMD5, FRMD8, FRMPD1, FRS3, FRY, FSAF1, FSCN1, FSCN2, FSCN3, FSD1L, FST, FSTL3, FTCDNL1,
FTH1, FTL, FTO, FTSJ1, FTSJ3, FUBP1, FUBP3, FURIN, FUS, FUT4, FUT8, FUZ, FXR1, FYN, FYTTD1, FZD6, FZD7, FZR1, G2E3, G3BP1, G3BP2, G6PC3, G6PD, GAA, GAB2,
GAB3, GABARAP, GABARAPL2, GABPA, GABPB1, GABPB2, GABRA5, GABRB3, GABRG2, GABRG3, GABRR2, GADD45A, GADD45B, GADL1, GAK, GAL3ST1, GAL3ST3, GAL3ST4, GALE, GALK1, GALK2, GALM, GALNS, GALNT1, GALNT11,
GALNT16, GALNT2, GALNT3, GALNT6, GALNT7, GALNT8, GALT, GAMT, GAN, GANAB, GANC, GAPDH, GAREM1, GARIN1A, GARIN5A, GARIN5B, GARNL3, GARS1, GART, GAS2, GAS2L1, GAS6, GASK1A, GATA2, GATA4,
GATAD2A, GATAD2B, GATB, GATC, GATD3B, GATM, GBA1, GCA, GCAT, GCC2, GCFC2, GCGR, GCHFR, GCK, GCLC, GCN1, GCNA, GDAP1, GDAP2, GDF1, GDF15, GDF5, GDF9, GDI1, GDI2,
GDNF, GDPD1, GDPD4, GDPD5, GDPGP1, GEMIN4, GEMIN6, GEMIN7, GET1, GET3, GET4, GFAP, GFER, GFI1, GFM1, GFM2, GFOD2, GFPT1, GFUS, GGA1, GGA2, GGA3, GGCT, GGCX, GGH,
GGN, GGNBP2, GGPS1, GGT1, GGT7, GHDC, GHRL, GID8, GIGYF1, GIGYF2, GIMAP5, GINS1, GINS2, GINS3, GINS4, GIPC1, GIPC2, GIT1, GIT2, GJC2, GK3, GLB1, GLB1L, GLCCI1, GLE1,
GLI4, GLIS3, GLMP, GLOD4, GLRA1, GLRX2, GLRX5, GLS, GLS2, GLT1D1, GLT8D1, GLT8D2, GLUD1, GLUL, GLYR1, GMCL1, GMEB2, GMIP, GMNN, GMPPB, GMPR2, GMPS, GNA11, GNA12, GNAI2,
GNAI3, GNAL, GNAQ, GNAS, GNAT1, GNAT2, GNB1, GNB1L, GNB2, GNB3, GNB4, GNB5, GNE, GNG10, GNG13, GNG3, GNG4, GNG5, GNL2, GNL3, GNMT, GNPDA1, GNPNAT1, GNPTAB, GNPTG,
GNRH2, GOLGA1, GOLGA2, GOLGA3, GOLGA5, GOLGA6L7, GOLGA7, GOLGA8B, GOLGB1, GOLM1, GOLPH3L, GOLT1B, GON4L, GON7, GOPC, GORAB, GORASP1, GOSR1, GOT1L1, GP1BA, GP5, GP6, GPAA1, GPALPP1, GPANK1
